# gene expression

Organism: Xenopus tropicalis
Source: Gene Ontology annotations
Aspect: biological process
Further genes annotated only to more specific terms: 1353
Evidence codes: IEA electronic annotation

The process in which a gene's sequence is converted into a mature gene product (protein or RNA). This includes the production of an RNA transcript and its processing, as well as translation and maturation for protein-coding genes.

Genes annotated directly: acts upstream of or within, IEA (10):
- batf2 (basic leucine zipper ATF-like transcription factor 2)
- celf3 (CUGBP, Elav-like family member 3)
- dalrd3 (DALR anticodon binding domain containing 3)
- dis3l (DIS3 like exosome 3'-5' exoribonuclease)
- exosc4 (exosome component 4)
- gtf2b (general transcription factor 2B)
- iws1 (IWS1, SUPT6H interacting protein)
- nfat5 (nuclear factor of activated T cells 5)
- rars2 (arginyl-tRNA synthetase 2, mitochondrial)
- rbm14 (RNA binding motif protein 14)

Identifier: GO:0010467
Parent terms: is a macromolecule biosynthetic process
Child terms with annotated genes: production of molecular mediator of immune response (13); DNA-templated transcription (191); RNA processing (583); mRNA export from nucleus (34); protein maturation (306); mitochondrial gene expression (50); protein biosynthetic process (268)
